Organism: Bos taurus
Source: Gene Ontology annotations
Aspect: biological process
Evidence codes: IEA electronic annotation

Genes annotated directly (1):
- MFSD1 (major facilitator superfamily domain containing 1): involved in, IEA

Further genes annotated to more specific terms (4):
SLC15A4 SLC15A2 SLC15A1 SLC15A3

GO term: dipeptide transmembrane transport
The directed movement of a dipeptide across a membrane by means of some agent such as a transporter or pore. A dipeptide is a combination of two amino acids linked together by a peptide (-CO-NH-) bond.
Identifier: GO:0035442
Synonyms: dipeptide membrane transport
Parent terms: is a oligopeptide transmembrane transport; is a dipeptide transport
Child terms with annotated genes: dipeptide import across plasma membrane (4)
